# lung disease

Organism: Homo sapiens
Source: Harmonizome dataset DISEASES Curated Gene-Disease Association Evidence Scores
Set type: disease
Association: gene-disease associations by integrating evidence from manual literature curation
Measurement: association by literature curation

A lower respiratory tract disease in which the function of the lungs is adversely affected by narrowing or blockage of the airways resulting in poor air flow, a loss of elasticity in the lungs that produces a decrease in the total volume of air that the lungs are able to hold, and clotting, scarring, or inflammation of the blood vessels that affect the ability of the lungs to take up oxygen and to release carbon dioxide. (Human Disease Ontology, DOID_850)

Genes (18):
NPSR1 MICA ADAM33 DPP10 SFTPA2 ELMOD2 TSC1 TERT MUC7 PLA2G7 ORMDL3 PTGDR SFTPA1 TSC2 IRAK3 CHI3L1 TBX21 SFTPC
